# MKRN2

Organism: Homo sapiens
Source: Enrichr library Enrichr Submissions TF-Gene Coocurrence
Set type: genes that most often occur with a transcription factor in gene lists submitted by users
Resource: http://amp.pharm.mssm.edu/Enrichr

Genes (299):
CLTC SSR1 AHNAK KHSRP KIFAP3 GOLGA4 LBR TUBB4B CCNI FEM1C PRKCD STIP1 TPM1 H1-2 PIK3R1 NCOA3 EIF4B VIM DHX15 SGK1 SEC31A NAPSA SPAG9 HBP1 ACTB
FOS CEBPB COPG1 PCDHB16 FEZ2 HP1BP3 IGF2R INSIG1 CNBP NAP1L1 GARS1 EPRS1 SLC25A12 SARS1 DDOST SLC38A2 NDRG1 YWHAG TXNIP TNRC6B PGF PIGU CITED2 DBT ZFP36L1
HOOK2 PPP1R15A ERRFI1 HNRNPD LGALS3 RPL35 PHC2 RHOB ITM2C PHLDA1 PCBP2 PDLIM7 CSDE1 TUBB CCNG1 STAT1 ITPR1 DNAJA1 DDR2 AURKB LARP1 HSPA9 TINAGL1 ABLIM1 SERPINB8
ATP1A1 FLNA RBM5 RIOK3 XRCC5 CAPRIN1 ACSL1 NR1D2 BAG3 TFRC ATP2A2 NOP58 ACO2 NFIA GLUL MKNK2 HOOK1 RAF1 SRSF6 GDI2 TAX1BP1 PLPP3 GBE1 SMAD3 CALU
PSAP CTSB DDAH1 ARF4 ROCK2 JUN MAPKAPK2 TSC22D3 MARCKS EGR1 MAP3K1 CD44 MYH9 ASNS DDX21 PEX19 KIF1B EIF4G2 TCF4 CHEK2 TGFBR2 MRPS12 MRPL41 ALKBH5 BHLHE40
VDAC2 ABCB1 PSAT1 HSPA8 HSP90AB1 DUSP1 MELTF DDIT4 ENO1 AKAP12 RTN4 PRKCSH CPEB4 FKBP5 ODC1 TUBA1A ACTN1 MAP4 PDLIM5 GTPBP4 HSPD1 ARL6IP5 PRG2 VAMP3 WNK1
PRNP GOT1 SBDS CCN1 ARCN1 HECA SMIM29 GNAS PLEC CTDSP2 KLF13 NR3C1 SDCBP G3BP2 SOD2 FLNB ATP1B1 BCL6 HSPB1 HHAT SOAT2 SPARC PDCD6IP HSP90AA1 IRF2BP2
NPM1 MAP1B CCN2 MRTFA ATP6V1B2 RBMS1 NOL6 EEF1A1 SF3B1 ALDOA TGFBI G3BP1 PTP4A1 ATP5F1A VEGFA SERPINH1 GSK3B TRAF3 DDX5 OXR1 OAT EIF3A PKM SKP1 ANXA2
SQSTM1 LGALS1 PDPK1 COLEC11 KLF6 SRCAP PICALM CELF2 COPA FANCA PRKAR1A HNRNPC PKN1 BTG2 LDHA FADS1 VDAC1 RPS24 YWHAZ HSP90B1 PGK1 DPYSL2 CSTB MBNL1 FNDC3B
RAD23B FZD9 GPI PDXK SERPINE2 CISD2 SERBP1 DNAJB4 EEF2 ADD3 BNIP3 ARRDC3 INPP5A PXDN CIRBP MAP4K4 CTNNB1 TUBB6 EGFR PITRM1 EIF4A2 MLF2 MRPS7 TMF1 POLR1B
IQSEC1 UGP2 LANCL1 PDHB MAP1LC3B DNPEP GADD45A TSEN2 BTG1 PEBP1 GPT2 LPP HNRNPU DHX8 ARL8B LPIN1 TIMP2 SLC2A1 CELSR1 IRS2 MBNL2 CRBN VGLL4 EFNA2 DLAT
CDC42EP3 CDV3 LRIG1 MAT2A P4HB POLR2D DUSP3 LMNA SLC1A5 POLR1G CAPN2 PABPC1 DMTF1 RPLP0 ASPH P4HA1 CDKN1A LDHB ACADM FTH1 PLIN2 CAMK2D GAPDH TOB1
